positive regulation of fever generation by positive regulation of prostaglandin secretion
Mus musculus, Gene Ontology annotations

Any process that increases the rate or extent of fever generation via positive regulation of the frequency, rate or extent of the regulated release of a prostaglandin from a cell.

Identifier: GO:0071812
Parent terms: is a positive regulation of fever generation; is a positive regulation of prostaglandin secretion
Aspect: biological process
Evidence codes: IDA direct assay; IMP mutant phenotype

Genes annotated directly (2):
- Tnfsf11 (tumor necrosis factor (ligand) superfamily, member 11): involved in, IDA PMID:19940926
- Tnfrsf11a (tumor necrosis factor receptor superfamily, member 11a, NFKB activator): involved in, IMP PMID:19940926
